Organism: Arabidopsis thaliana
Source: Gene Ontology annotations
Aspect: molecular function
Evidence codes: IBA biological aspect of ancestor; IPI physical interaction

Genes annotated directly (6):
- AT1G06135 (uncharacterized protein): enables, IPI with AT5G25930 PMID:35508659
- AT2G31345 (uncharacterized protein): enables, IPI with AT5G25930 PMID:35508659; IPI with AT5G25930 PMID:35617122
- CHAL (allergen-like protein): enables, IPI with ER PMID:22474391; IBA
- CLE10 (CLAVATA3/ESR-RELATED 10): enables, IPI with HSL1, BAM1 PMID:30518839
- CLE9 (CLAVATA3/ESR-RELATED 9): enables, IPI with HSL1, BAM1 PMID:30518839
- CLL2 (EPIDERMAL PATTERNING FACTOR-like protein): enables, IPI with ER PMID:22474391; IBA

Genes annotated directly: enables, IBA (8):
- AT1G71866 (EPIDERMAL PATTERNING FACTOR-like protein)
- AT1G80133 (EPIDERMAL PATTERNING FACTOR-like protein)
- AT3G13898 (EPIDERMAL PATTERNING FACTOR-like protein)
- AT4G37810 (EPIDERMAL PATTERNING FACTOR-like protein)
- AT5G10310 (EPIDERMAL PATTERNING FACTOR-like protein)
- CLL1 (allergen-like protein)
- EPF1 (epidermal patterning factor 1)
- EPF2 (Putative membrane lipoprotein)

Further genes annotated to more specific terms (72):
- AT1G06137 (uncharacterized protein)
- AT1G16950 (uncharacterized protein)
- AT1G29290 (B-cell lymphoma 6 protein)
- AT1G31670 (Copper amine oxidase family protein)
- AT1G47485 (carboxy-terminally encoded peptide protein)
- AT1G49800 (uncharacterized protein)
- AT1G59835 (DNA-directed RNA polymerase II subunit RPB1-like protein)
- AT1G60913 (Rapid alkalinization factor (RALF) family protein)
- AT2G22942 (growth factor)
- AT2G23440 (uncharacterized protein)
- AT2G23445 (uncharacterized protein)
- AT2G31335 (uncharacterized protein)
- AT2G32885 (Rapid alkalinization factor (RALF) family protein)
- AT2G35612 (copper amine oxidase family protein)
- AT2G40530 (uncharacterized protein)
- AT3G23123 (uncharacterized protein)
- AT3G50610 (DNA-directed RNA polymerase II subunit RPB1-like protein)
- AT5G66815 (uncharacterized protein)
- AT5G66816 (DNA-directed RNA polymerase II subunit RPB1-like protein)
- CEP10
- CEP7
- CEP8
- PR1 (pathogenesis-related protein 1)
- PSK1 (phytosulfokine 1 precursor)
- PSK2 (phytosulfokine 2 precursor)
- PSK3 (PHYTOSULFOKINE 3 PRECURSOR)
- PSK4 (phytosulfokine 4 precursor)
- PSK5 (phytosulfokine 5 precursor)
- PSK6 (phytosulfokine 6 precursor)
- RALF1 (rapid alkalinization factor 1)
- RALF23 (rapid alkalinization factor 23)
- RALFL10 (ralf-like 10)
- RALFL11 (ralf-like 11)
- RALFL12 (RALF-like 12)
- RALFL13 (RALF-like 13)
- RALFL14 (ralf-like 14)
- RALFL15 (RALF-like 15)
- RALFL16 (RALF-like 16)
- RALFL17 (RALF-like 17)
- RALFL18 (ralf-like 18)
- RALFL19 (ralf-like 19)
- RALFL2 (RALF-like 2)
- RALFL20 (RALF-like 20)
- RALFL21 (RALF-like 21)
- RALFL22 (ralf-like 22)
- RALFL24 (ralf-like 24)
- RALFL25 (ralf-like 25)
- RALFL26 (ralf-like 26)
- RALFL27 (ralf-like 27)
- RALFL28 (ralf-like 28)
- RALFL29 (RALF-like 29)
- RALFL3 (RALF-like 3)
- RALFL30 (RALF-like 30)
- RALFL31 (ralf-like 31)
- RALFL32 (ralf-like 32)
- RALFL33 (ralf-like 33)
- RALFL34 (ralf-like 34)
- RALFL4 (ralf-like 4)
- RALFL5 (RALF-like 5)
- RALFL6 (RALF-like 6)
- RALFL7 (RALF-like 7)
- RALFL8 (ralf-like 8)
- RALFL9 (ralf-like 9)
- RGF1 (root meristem growth factor 1)
- RGF2 (root meristem growth factor-like protein)
- RGF3 (root meristem growth factor)
- RGF4 (root meristem growth factor-like protein)
- RGF5 (root meristem growth factor)
- RGF6 (root meristem growth factor)
- RGF7 (root meristem growth factor-like protein)
- RGF8 (root meristem growth factor)
- RGF9 (root meristem growth factor)

GO term: receptor ligand activity
The activity of a gene product that interacts with a receptor to effect a change in the activity of the receptor. Ligands may be produced by the same cell that expresses the receptor. Ligands may also be expressed at the plasma membrane of an adjacent cell (e.g. Notch ligands) or be secreted and diffuse extracellularly from their point of origin to the receiving cell (e.g. interleukins).
Identifier: GO:0048018
Synonyms: signaling receptor ligand activity
Parent terms: is a signaling receptor activator activity
Child terms with annotated genes: cytokine activity (1); hormone activity (61); growth factor activity (15)
